methemoglobinemia
Homo sapiens, GenCC gene-disease validity submissions

Identifier: MONDO:0001117

Genes (1):
- CYB5R3 (cytochrome b5 reductase 3): definitive (autosomal recessive, Illumina) PMID:2107882 PMID:3035541
